Organism: Drosophila melanogaster
Source: Gene Ontology annotations
Aspect: molecular function
Evidence codes: IEA electronic annotation; ISS sequence or structural similarity

Genes annotated directly (1):
- Alg9 (ALG9, alpha-1,2-mannosyltransferase): enables, IEA; ISS

GO term: dol-P-Man:Man(6)GlcNAc(2)-PP-Dol alpha-1,2-mannosyltransferase activity
Catalysis of the reaction: an alpha-D-Man-(1->2)-alpha-D-Man-(1->2)-alpha-D-Man-(1->3)-[alpha-D-Man-(1->3)-alpha-D-Man-(1->6)]-beta-D-Man-(1->4)-beta-D-GlcNAc-(1->4)-alpha-D-GlcNAc-diphospho-di-trans,poly-cis-dolichol + a di-trans,poly-cis-dolichyl beta-D-mannosyl phosphate = an alpha-D-Man-(1->2)-alpha-D-Man-(1->2)-alpha-D-Man-(1->3)-[alpha-D-Man-(1->2)-alpha-D-Man-(1->3)-alpha-D-Man-(1->6)]-beta-D-Man-(1->4)-beta-D-GlcNAc-(1->4)-alpha-D-GlcNAc-diphospho-di-trans,poly-cis-dolichol + a di-trans,poly-cis-dolichyl phosphate + H+.
Identifier: GO:0052926
Parent terms: is a alpha-1,2-mannosyltransferase activity; is a GlcNAc(2)-PP-Dol mannosyltransferase activity
